Organism: Rattus norvegicus
Source: Alliance of Genome Resources disease annotations
Evidence codes: IEA electronic annotation

Associated genes (2):
- Pnpla6 (patatin like domain 6, lysophospholipase): implicated via orthology, IEA based on PNPLA6 (Hsa), sws (Dme)
- Pnpla7 (patatin like domain 7, lysophospholipase): implicated via orthology, IEA based on sws (Dme)

Disease: Boucher-Neuhauser syndrome
A syndrome characterized by spinocerebellar ataxia, hypogonadotropic hypogonadism, and chorioretinal dystrophy that has material basis in homozygous or compound heterozygous mutation in PNPLA6 on 19p13.2.
Identifier: DOID:0111265
Synonyms: ataxia-hypogonadism-choroidal dystrophy syndrome; BNHS; chorioretinal dystrophy, spinocerebellar ataxia, and hypogonadotropic hypogonadism
Parent terms: is a autosomal recessive disease; is a hypogonadism; is a syndrome; is a fundus dystrophy; is a Spinocerebellar Ataxias
